Gene list: Ichthyosis lamellar 2
Species: Homo sapiens
Database: Enrichr library Rare Diseases AutoRIF ARCHS4 Predictions
Set type: genes associated with a disease
Resource: https://amp.pharm.mssm.edu/geneshot/

Genes (200):
JUP, SERPINB13, EVPL, XKRX, LCE3E, DSP, SERPINA12, A2ML1, CNFN, AHNAK2, SACK1B, KCTD11, FLG, SBNO2, KRT10, GSDMA, LCE5A, TGM1, ANXA8L1, ALDH3B2, KLF5, DEFB4B, IVL, HAL, S100A7,
TMBIM1, SPRR2F, LY6D, WFDC12, TRIM25, KPLCE, SERPINB5, SLC10A6, GJB3, CRCT1, SPRR4, TMEM86A, SPRR2A, GJB2, AQP3, CRYBG2, ALOXE3, LY6G6C, TOM1, HR, LYPD3, IRF6, RP1-20N18.10, PERP, LGALS7B,
LAMP1, IL36RN, METRNL, WFDC5, MICALL1, TGM3, NCCRP1, GJB6, CREG1, CYP4F22, DMKN, SPSB1, PKP3, KLK5, KRT77, NIBAN2, PLA2G2F, MINK1, ZNF750, SCEL, AADACL2, IER3, ZDHHC5, SDC1, CLCA2,
CNOT12, ZC3H12A, IFFO2, ABCA12, CLTB, CST6, SPRR2G, TACSTD2, CARD18, IL36G, LAD1, LCE1E, SFN, GRHL3, KLK8, KLK7, SACK1G, PLEKHM2, LCE1C, PNLIPRP3, DEFB4A, TMEM127, LCE6A, FOSL2, PSAPL1,
KRT6A, CSTA, SERPINB7, IL37, CAPNS2, AWAT2, SPRR1B, KRT6B, SNX33, LCE1B, CASP14, TRIM29, GJB4, TMPRSS13, KRT16, LCE2A, MAPKAPK2, PGLYRP4, DSC2, TRIP10, CWH43, SERPINB4, LCE2B, PI3, CALML3,
NECTIN1, DSC1, PLA2G4F, LCE1F, LCE2C, LCE2D, DGAT2L6, SULT2B1, TMEM63B, LCE1A, KLK13, SPRR2E, RNF39, NDRG1, CLDN1, KRT79, DSC3, FURIN, ITPKC, KRT6C, CEBPB, ADGRF4, KRTDAP, RXRA, FAM25A,
RDH12, DSG3, PPARD, RARG, ASPRV1, DUOXA1, SPINK5, TP63, KRT2, KCNK7, MAP3K6, KPRP, POF1B, NIPAL4, SERPINB12, IL20RB, GJB5, BPIFC, ARHGEF37, SPRR2B, SPRR1A, TNIP1, PKP1, SDR9C7, PGLYRP3,
CERS3, SACK1C, RNASE7, FOXN1, S100A11, TICAM1, PLA2G4E, SPRR2D, CTC-518B2.8, PFKFB3, LCE3D, PPL, ALOX12B, KRT1, SLURP1, SBSN, CALML5, DSG1, KRT14, S100A7A, BCL3, LGALS7, CDSN, LORICRIN, FLG2
